Gene set: TG(16:1(9Z)/22:5(4Z,7Z,10Z,13Z,16Z)/22:6(4Z,7Z,10Z,13Z,16Z,19Z))
Species: Homo sapiens
Database: Harmonizome dataset HMDB Metabolites of Enzymes
Link: http://www.hmdb.ca/metabolites/HMDB48917
Set type: metabolite
Association: protein-metabolite associations by manual literature curation
Measurement: association by literature curation

Genes (34):
APOA1 APOA4 APOA5 APOB APOC3 APOE CD36 CEL CES1 CETP CPT1A CPT1B CPT2 DGAT1 DGAT2 LIPA LIPC LIPE LIPF LIPG LPL MGLL MOGAT1 MOGAT2 MOGAT3
MTTP P4HB PLB1 PNLIP PNLIPRP1 PNLIPRP2 PNPLA3 PNPLA4 SLC27A1
